histone H3-K27 demethylation (GO:0071557)
Homo sapiens, miEAA, GO Annotations indirect mature

microRNAs (145):
hsa-miR-4689, hsa-miR-4746-5p, hsa-miR-8052, hsa-miR-328-5p, hsa-miR-4745-5p, hsa-miR-6791-5p, hsa-miR-519b-3p, hsa-miR-381-5p, hsa-miR-4706, hsa-miR-6090, hsa-miR-519d-3p, hsa-miR-8085, hsa-miR-6771-5p, hsa-miR-7109-5p, hsa-miR-148b-3p, hsa-miR-423-5p, hsa-miR-20b-5p, hsa-miR-1203, hsa-miR-6509-5p, hsa-miR-873-5p, hsa-miR-4447, hsa-miR-1224-5p, hsa-miR-6852-5p, hsa-miR-4308, hsa-miR-526b-5p,
hsa-miR-127-5p, hsa-miR-101-3p, hsa-miR-3940-3p, hsa-miR-210-5p, hsa-miR-3648, hsa-miR-18a-3p, hsa-miR-519a-3p, hsa-miR-7704, hsa-miR-615-5p, hsa-miR-29c-3p, hsa-miR-3605-5p, hsa-miR-29b-3p, hsa-miR-526b-3p, hsa-miR-5001-5p, hsa-miR-6865-3p, hsa-miR-505-5p, hsa-miR-5787, hsa-miR-589-5p, hsa-miR-581, hsa-miR-6746-5p, hsa-miR-218-5p, hsa-miR-6889-5p, hsa-miR-4749-5p, hsa-miR-519c-3p, hsa-miR-6730-3p,
hsa-miR-1267, hsa-miR-7152-3p, hsa-miR-6795-5p, hsa-miR-3199, hsa-miR-767-5p, hsa-miR-6808-3p, hsa-miR-6825-5p, hsa-miR-4466, hsa-miR-6777-5p, hsa-miR-367-5p, hsa-miR-146b-5p, hsa-miR-6499-3p, hsa-miR-4433a-3p, hsa-miR-335-5p, hsa-miR-4501, hsa-miR-6719-3p, hsa-miR-4526, hsa-miR-4498, hsa-miR-4767, hsa-miR-4472, hsa-miR-6824-5p, hsa-miR-6784-3p, hsa-miR-93-5p, hsa-miR-6804-5p, hsa-miR-6862-3p,
hsa-miR-675-5p, hsa-miR-148a-3p, hsa-miR-3178, hsa-miR-106a-5p, hsa-miR-20a-5p, hsa-miR-17-5p, hsa-miR-4749-3p, hsa-miR-4700-3p, hsa-miR-185-3p, hsa-miR-6885-5p, hsa-miR-6731-5p, hsa-miR-4492, hsa-miR-3620-3p, hsa-miR-186-5p, hsa-miR-331-3p, hsa-miR-8055, hsa-miR-4722-5p, hsa-miR-7973, hsa-miR-4430, hsa-miR-125a-3p, hsa-miR-3652, hsa-miR-4489, hsa-miR-3135b, hsa-miR-592, hsa-miR-486-3p,
hsa-miR-4737, hsa-miR-6858-5p, hsa-miR-764, hsa-miR-4481, hsa-miR-4728-5p, hsa-miR-3151-5p, hsa-miR-941, hsa-miR-6846-3p, hsa-miR-324-3p, hsa-miR-1286, hsa-miR-3663-3p, hsa-miR-1913, hsa-miR-146a-5p, hsa-miR-4283, hsa-miR-3175, hsa-let-7a-5p, hsa-miR-143-5p, hsa-miR-4652-5p, hsa-miR-6785-5p, hsa-miR-152-3p, hsa-miR-92a-2-5p, hsa-miR-762, hsa-miR-3934-5p, hsa-miR-1178-3p, hsa-miR-3660,
hsa-miR-1296-3p, hsa-miR-4524a-3p, hsa-miR-29a-3p, hsa-miR-1185-5p, hsa-miR-6859-3p, hsa-miR-149-3p, hsa-miR-106b-5p, hsa-miR-4515, hsa-miR-4505, hsa-miR-4711-3p, hsa-miR-7153-5p, hsa-miR-92a-3p, hsa-miR-3679-5p, hsa-miR-3915, hsa-miR-4292, hsa-miR-4731-5p, hsa-miR-6883-5p, hsa-miR-6887-5p, hsa-miR-2277-5p, hsa-miR-6783-5p
